Disease: glioblastoma
Species: Rattus norvegicus
Database: Rat Genome Database disease ontology annotations
Description: A malignant astrocytoma characterized by the presence of small areas of necrotizing tissue that is surrounded by anaplastic cells as well as the presence of hyperplastic blood vessels, and that has material basis in abnormally proliferating cells derives from multiple cell types including astrocytes and oligondroctyes.
Identifier: DOID:3068
Synonyms: adult glioblastoma multiforme; GBM; glioblastoma multiforme; glioblastomas; grade IV adult astrocytic tumor; grade IV astrocytoma
Parent terms: is a malignant astrocytoma
Child terms with annotated genes: glioblastoma proneural subtype (1); IDH-wildtype glioblastoma (5); gliosarcoma (8); brain glioblastoma multiforme (5); giant cell glioblastoma (2)
Evidence codes: IEP expression pattern; IMP mutant phenotype; ISO sequence orthology; ISS sequence or structural similarity

Genes annotated directly (152):
- Actr3: ISO PMID:25682201
- Adgrb1: ISO PMID:12507886 | treatment, ISO PMID:16244591
- Adgrl4: severity, IEP PMID:23096411; ISO PMID:23096411 | treatment, ISO PMID:27416955
- Akt1: ISO PMID:10802656
- Akt3: disease progression, ISO PMID:27422127
- Apc: ISO from CTD PMID:7661930
- Arrb2: ameliorates, ISO PMID:34007068
- Aspm (assembly factor for spindle microtubules): ISO PMID:18636190
- Atrx: ISO from ClinVar | disease progression, ISO PMID:27478330
- Bag3: treatment, IMP PMID:21561597
- Bche: ISO from CTD PMID:2317787
- Becn1: disease progression, ISO PMID:20863706
- Bhlhe40: ISO from CTD PMID:23582323
- Birc3: exacerbates, ISO PMID:31964418
- Bmi1: ISO from CTD PMID:19823589
- Brd2: ISO from CTD PMID:27388964
- Brd4: ISO from CTD PMID:26455392
- Brd7: ISO PMID:24404152
- Cbx6: disease progression, ISO PMID:24260522
- Cbx7: disease progression, ISO PMID:24260522
- Cbx8: ISO PMID:24260522
- Ccnh: ISO from CTD PMID:30705370
- Cd9: ISO from CTD PMID:26573230
- Cdk4: ISO PMID:23796897
- Cdk6: ISO from CTD PMID:20534551 | severity, ISO PMID:10884881
- Cdkn2a: treatment, ISO PMID:10720483
- Cdkn2a_v1: treatment, ISO PMID:10720483
- Chaf1b: ISO PMID:24039914
- Chi3l1: ISO PMID:11161003; ISO from CTD PMID:21029458
- Cpe: disease progression, ISO PMID:22249620
- Cpeb1: disease progression, IMP PMID:23360795
- Csta: ISO from CTD PMID:22287159
- Cstb: ISO from CTD PMID:22287159
- Ctnnd2: ISO from CTD PMID:23917401
- Ctsb: ISO PMID:17898873; ISO from CTD PMID:22287159
- Ctsh: ISO PMID:8640738
- Ctsk (cathepsin K): ISO from CTD PMID:25356585
- Deup1: ISO from CTD PMID:30705370
- Dmbt1: ISO PMID:9288095
- Dnmt3a: ISO from ClinVar
- Dusp6: ISO from CTD PMID:21499306
- E2f1: disease progression, ISO PMID:16264179
- Egf: ISO from CTD PMID:16598420 | susceptibility, ISO PMID:22481252
- Egfr: ISO from ClinVar; ISO from CTD PMID:19204207
- Enpp1 (ectonucleotide pyrophosphatase/phosphodiesterase 1): severity, ISO PMID:21195542
- Erbb2: ISO from ClinVar
- Ezh2: treatment, ISO PMID:25595591
- Fabp7: severity, ISO PMID:15827123
- Fat1: ISO from CTD PMID:23354438
- Flt3lg: treatment, ISO PMID:18079358
- Fn1: ISO from CTD PMID:17099729
- Fosl2: ISO from CTD PMID:23582323
- Fxn: ISO PMID:21863062
- Gdnf: ISO from CTD PMID:19138852
- Grik2: ISO from CTD PMID:30705370
- Gstt1: ISO from CTD PMID:16874663
- H2ax: ISO from CTD PMID:26651356
- H3f3a: ISO from CTD PMID:22286216; ISO from ClinVar PMID:23539269
- Heatr1: ISO PMID:25126583
- Hes1: ISO from CTD PMID:21127729
- Hey1: ISO from CTD PMID:21127729
- Hif1a: ISO from CTD PMID:12811834
- Hnf1b: ISO from CTD PMID:39887605
- Hoxd10: ISO from CTD PMID:34737577
- Hras: ISO from ClinVar PMID:11150980; ISO PMID:20879984 | severity, ISO PMID:19179066
- Idh1: disease progression, ISO PMID:25495392 | onset, ISO PMID:19765000
- Il16: IEP PMID:17221335
- Il1b (interleukin 1 beta): ISO from CTD PMID:16356833
- Il2 (interleukin 2): ISO from CTD PMID:7719933
- Jag1: ISO from CTD PMID:21127729
- Jag2: ISO from CTD PMID:21127729
- Kcnc2: ISO PMID:18474104
- Kdr: treatment, ISO PMID:26325365
- Kras: ISO PMID:19179066 | treatment, ISO PMID:16166301
- L1cam: ISO PMID:20419098
- Lrrc59: ISO from CTD PMID:30705370
- Ltbp4: ISO from CTD PMID:27270107
- Lztr1: ISO from CTD PMID:23917401; ISO PMID:23917401
- Macir: ISO from CTD PMID:30705370
- Map1lc3a: treatment, ISO PMID:24905460
- Map2k2 (mitogen activated protein kinase kinase 2): treatment, ISO PMID:26189368
- Map2k3: disease progression, ISO PMID:17406030
- Mdm2: ISO PMID:23796897
- Mdm4: ISO from CTD PMID:20472715
- Med12: ISO from ClinVar
- Met: ISO from CTD PMID:22162573
- Mgmt: ISO PMID:14669534; ISO from CTD PMID:20131314
- Mir21: ameliorates, IMP PMID:31730913
- Mir31: ISO PMID:22089331
- Mmp2: ISO from CTD PMID:16598420 | severity, ISO PMID:7616276
- Mmp7: severity, ISO PMID:7616276
- Mmp9: ISO from CTD PMID:16598420 | severity, ISO PMID:7616276
- Msh2: ISO from ClinVar PMID:25741868
- Mtor: ISO from CTD PMID:30705370
- Myc: ISO from CTD PMID:21127729
- Ncor1: ISO from CTD PMID:17312396
- Ndrg1: ISO from CTD PMID:15341671
- Ndrg4: ISO PMID:22489821
- Nf1: ISO from CTD PMID:25119042
- Nfkbia: treatment, ISO PMID:15692608
- Notch1 (notch receptor 1): ISO from CTD PMID:21127729
- Notch2: ISO from CTD PMID:21127729
- Notch3: ISO from CTD PMID:21127729
- Nras: ISO PMID:11351043; ISO PMID:15517309
- Pdgfb: ISO PMID:21210235
- Pdgfrb: treatment, ISO PMID:24566984
- Pdpn: ISO PMID:16979138
- Pecam1: ISO PMID:21858729
- Pgf: disease progression, ISO PMID:20458050
- Pik3ca: ISO from ClinVar PMID:15016963
- Pik3cb: ISO PMID:21188471 | disease progression, ISO PMID:26956052
- Pik3cd: disease progression, ISO PMID:24523440
- Pim1: ISO from CTD PMID:23724780
- Pml: ISO from CTD PMID:23440206
- Polk: ISO from CTD PMID:26651356
- Pot1: ISO from ClinVar PMID:28492532
- Prkn: ISO from CTD PMID:19946270
- Prom1 (prominin 1): ISO from CTD PMID:18679414
- Pten: ISO PMID:16847462
- Ptgs1: IEP PMID:10229132 | disease progression, ISO PMID:11121536
- Ptgs2: IEP PMID:10229132 | disease progression, ISO PMID:11121536
- Ptk2: ISO from CTD PMID:12811834
- Ptn: ISO PMID:14692702
- Ptprb: ISO PMID:14692702; ISO PMID:15831233 | treatment, ISO PMID:16489031
- Rb1: severity, ISO PMID:11204276
- Reck: ISO from CTD PMID:20127710
- Rpl35a: ISO PMID:10880769
- Rpl5: ISO PMID:26892688
- Runx1: ISO from CTD PMID:23582323
- Runx3: ISO from CTD PMID:16909125
- Sack1d: ISO from CTD PMID:35150198
- Septin14: ISO from CTD PMID:23917401
- Serping1: treatment, IMP PMID:28880870
- Slc22a22 (solute carrier family 22 member 22): ISO from CTD PMID:30705370
- Slc7a5: disease progression, ISO PMID:16496379
- Slx4: ISO from ClinVar PMID:25741868
- Srrt: ISO from CTD PMID:30542699
- Stat3: disease progression, ISO PMID:31783691
- Stat5a: disease progression, ISO PMID:31783691 | treatment, ISO PMID:31783691
- Suz12: ISO from CTD PMID:25119042
- Tes: ISO from CTD PMID:16909125
- Tgm2: ISO from CTD PMID:16170020
- Tmem135: ISO from CTD PMID:30705370
- Tnc: ISO PMID:16928692
- Tnfsf10: ISO from CTD PMID:21877938
- Tp53: ISO from ClinVar PMID:10411893; ISS from MouseDO
- Tp53bp1: ISO from CTD PMID:30705370
- Trmt11: ISO from CTD PMID:30705370
- Vegfa: ISO from CTD PMID:16356833
- Wt1 (WT1 transcription factor): ISO from CTD PMID:20820871
- Xrcc1: susceptibility, ISO PMID:18330515
- Zbtb7a: ISO from CTD PMID:25875864

Further genes annotated to more specific terms (12):
Bcor, Ccl2, Cyp2b3, Cyp2c11, Eef2, Lrrc32, Mir139, Ncam1, Plau, Por, Sufu, Tert
